microRNA set: NONHSAG055318
Species: Homo sapiens
Database: miEAA, NPInter mature

microRNAs (5):
- hsa-miR-214-5p
- hsa-miR-339-5p
- hsa-miR-378h
- hsa-miR-486-3p
- hsa-miR-532-3p
